Tanshindiol C
Homo sapiens, Probes & Drugs

Targets (5):
- EED (embryonic ectoderm development): biochemical pActivity 6.26
- EZH2 (enhancer of zeste 2 polycomb repressive complex 2 subunit): biochemical pActivity 6.26
- RBBP4 (RB binding protein 4, chromatin remodeling factor): biochemical pActivity 6.71
- RBBP7 (RB binding protein 7, chromatin remodeling factor): biochemical pActivity 6.71
- SUZ12 (SUZ12 polycomb repressive complex 2 subunit): biochemical pActivity 6.26
